# fur-1 iModulon

Organism: Salmonella enterica Typhimurium LT2
Source: iModulonDB, dataset core
Method: independent component analysis of an RNA expression compendium
Expression variance explained: 1.08%

Member genes:
- fhuE (STM1204): outer membrane receptor for Fe(III)-coprogen [Inorganic ion transport and metabolism]
- sufC (STM1371): putative transport protein [Post-translational modification, protein turnover,and chaperones]
- sodB (STM1431): iron superoxide dismutase [Energy production and conversion]
- mntH (STM2408): manganese/divalent cation transport protein [Inorganic ion transport and metabolism]
- iroB (STM2773): putative glycosyl transferase [Energy production and conversion]
- iroC (STM2774): putative ATP binding cassette (ABC) transporter [Defense mechanisms]
- iroD (STM2775): enterochelin esterase-like protein (Fes) [Inorganic ion transport and metabolism]
- iroE (STM2776): putative hydrolase of the alpha/beta superfamily [Function unknown]
- iroN (STM2777): TonB-dependent siderophore receptor protein [Cell wall/membrane/envelope biogenesis]
- nrdH (STM2805): glutaredoxin-like protein [Post-translational modification, protein turnover,and chaperones]
- nrdI (STM2806): stimulates ribonucleotide reduction [Nucleotide transport and metabolism]
- nrdE (STM2807): ribonucleoside diphosphate reductase 2, alpha subunit [Nucleotide transport and metabolism]
- nrdF (STM2808): ribonucleoside-diphosphate reductase 2, beta subunit [Nucleotide transport and metabolism]
- sitA (STM2861): fur regulated Salmonella iron transporter [Inorganic ion transport and metabolism]
- sitB (STM2862): fur regulated Salmonella iron transporter [Inorganic ion transport and metabolism]
- sitC (STM2863): fur regulated Salmonella iron transporter [Inorganic ion transport and metabolism]
- sitD (STM2864): fur regulated Salmonella iron transporter [Inorganic ion transport and metabolism]
- STM4552: putative inner membrane protein [Function unknown]

Regulator: fur
Category: Uncharacterized
Overlap with the known regulon: precision 6%, recall 44%
